positive regulation of hyaluranon cable assembly
Canis lupus familiaris, Gene Ontology annotations

Any process that activates or increases the frequency, rate or extent of hyaluranon cable assembly.

Identifier: GO:1900106
Synonyms: activation of HA cable assembly; positive regulation of HA cable assembly; up regulation of HA cable assembly; up regulation of hyaluranon cable assembly; up-regulation of HA cable assembly; up-regulation of hyaluranon cable assembly
Parent terms: is a positive regulation of cellular component biogenesis; is a positive regulation of cellular component organization; is a regulation of hyaluranon cable assembly
Regulates: positively regulates hyaluranon cable assembly
Aspect: biological process
Evidence codes: IEA electronic annotation

Genes annotated directly (2):
- HAS3 (hyaluronan synthase 3): involved in, IEA
- BMP7 (bone morphogenetic protein 7): involved in, IEA
